ZNF444 (zinc finger protein 444)
Homo sapiens, ChEA3, ARCHS4 co-expression library

Content: the 300 genes whose expression follows the factor's most closely across public RNA-seq samples

Co-expressed genes (300):
EPN1, TMEM259, PTOV1, PPP1R16A, FBRSL1, BTBD2, SF3A2, PRR12, SCAF1, SYMPK, SNRNP70, PLXNB1, FBXL19, ZNF865, TNRC18, PPP1R12C, ZNF358, LENG8, RHOT2, ZMIZ2, GSK3A, UBALD1, CIC, MAPK8IP3, ATN1,
ERF, MGRN1, INTS1, SCRIB, SLC2A4RG, PAK4, FBRS, CAPN15, SGSM2, SCAMP4, PELP1, TMUB1, CTXN1, REXO1, POLRMT, TNK2, TSC2, RAB11B, MAP2K2, MED25, LRP3, CAMSAP3, ARFGAP1, TBC1D17, MIB2,
ASPSCR1, TAB1, KMT2B, PCYT2, ZFTRAF1, TELO2, ZNF787, STRN4, MAZ, SH2B1, GIGYF1, ACAP3, TBC1D10B, LMNTD2, KMT5C, FGFR4, CLASRP, CPSF1, LMF2, KLC2, IRF2BP1, ATP6V0C, PIK3R2, OBSL1, PCSK4,
FOXP4, SORBS3, MBD3, ASGR1, CEP170B, MTA1, ZNF512B, ZC3H18, SLC66A2, NPIPB4, BRF1, TAOK2, ASGR2, SH3GLB2, PICK1, STK11, CSNK1D, KIFC2, SAMD4B, TPRN, REPIN1, CDC42EP1, PTPN23, POMGNT1, WDR90,
RAB11FIP3, CCDC57, LTBP3, MAP3K11, PRR36, EHMT2, SSBP4, ANAPC2, PRKCSH, TAF1C, PPDPF, VWA1, BCAM, OR2H1, MAP3K10, GAK, HSF1, MLLT1, RANGAP1, SIX5, PIDD1, INTS11, ARHGAP39, SLC25A22, NPDC1,
GPR137, CSNK1G2, MAP1S, SOX12, CDK10, PIGQ, F2, PITPNM1, PTMS, TLE5, NUMBL, RTP5, HDAC10, INO80E, MEGF8, GNB2, STARD10, PIN1, ATP13A1, RNF44, RHPN1, GET4, B4GALNT4, OGFR, PRRC2A,
SBF1, PALM, PPP6R1, EVI5L, ARVCF, MZT2B, CTBP1, ULK1, SLC25A10, TMEM94, AP2A1, MROH1, GPAA1, CHERP, VARS2, SF1, ZNF628, CROCC, MNT, CC2D1A, WASH6P, DOT1L, PKD1P1, SH3GL1, SLC25A29,
TRABD, MAP2K7, LZTS2, HSPBP1, PLA2G6, ZNF768, TUBGCP6, MTSS2, SREBF1, NOP53, FAAP100, OPLAH, NCOR2, SHC2, NPIPA1, RPS6KB2, RBM42, D2HGDH, AMBP, DVL1, ECHDC2, FAAP20, CAMTA2, RNF126, RFNG,
ZNF205, SGTA, ZDHHC8, CCDC106, CLPTM1, MLLT6, RFX1, GRINA, CYTH2, PHF1, MRTFA, SYNGAP1, MZT2A, MAN2C1, AKT1S1, RBCK1, NRARP, RERE, NCKAP5L, SLC25A1, LRP5, NELFB, DUS1L, MZF1, NEURL4,
PROC, PCNX3, NME4, REEP6, RAI1, DENND6B, CDC37, MCRIP1, NECTIN2, PACS2, FAM193B, HES4, SLC67A1, PKN1, EPS8L2, PFKL, GDI1, FLYWCH1, PPFIA3, PLEKHH3, ZNF598, H1-10, DECR2, NUBP2, SLC26A1,
TMEM132A, GLI4, TONSL, ATXN2L, ARHGAP33, TMEM191C, MARK4, FN3K, RANBP3, BAG6, GOLGA2P7, WIZ, TM4SF5, MST1, PPP6R2, CCDC9, STPG3, ANO8, CCNL2, ATG4B, HGS, SERPINF2, CACNA1H, CNOT3, RAVER1,
CLUH, LMTK3, SPIRE2, XRCC3, GTF2IP20, DUSP8, GIT1, SPCS3, SCAP, ABHD17A, LAMA5, ATAD3B, HDAC11, CCDC188, RING1, MRPL41, FAM171A2, DNM2, WNK2, KLC4, HID1, PROSER3, IGSF9, MPST, MXD4
